microRNA set: S100A2
Species: Homo sapiens
Database: miEAA, miRTarBase mature

microRNAs (18):
hsa-miR-1207-5p, hsa-miR-124-3p, hsa-miR-296-5p, hsa-miR-7155-3p, hsa-miR-1343-3p, hsa-miR-34a-5p, hsa-miR-4736, hsa-miR-6852-5p, hsa-miR-7150, hsa-miR-6783-3p, hsa-miR-939-3p, hsa-miR-6724-5p, hsa-miR-6773-5p, hsa-miR-26b-5p, hsa-miR-6742-3p, hsa-miR-4763-3p, hsa-miR-873-5p, hsa-miR-3136-3p
